Organism: Homo sapiens
Source: Enrichr library PheWeb 2019
Set type: genes mapped to variants associated with a trait
Resource: http://pheweb.sph.umich.edu/

Genes (17):
- ADAMTS16 (ADAM metallopeptidase with thrombospondin type 1 motif 16)
- CCDC179 (coiled-coil domain containing 179)
- CIB2 (calcium and integrin binding family member 2)
- DCAF8L2 (DDB1 and CUL4 associated factor 8 like 2)
- DNM3 (dynamin 3)
- GLI3 (GLI family zinc finger 3)
- ICE1 (interactor of little elongation complex ELL subunit 1)
- INSC (INSC spindle orientation adaptor protein)
- KCNH7 (potassium voltage-gated channel subfamily H member 7)
- LSAMP (limbic system associated membrane protein)
- NEDD1 (NEDD1 gamma-tubulin ring complex targeting factor)
- PDE4B (phosphodiesterase 4B)
- PECR (peroxisomal trans-2-enoyl-CoA reductase)
- PTS (6-pyruvoyltetrahydropterin synthase)
- SETD7 (SET domain containing 7, histone lysine methyltransferase)
- TBC1D2B (TBC1 domain family member 2B)
- TNS3 (tensin 3)

Gene set: Muscle weakness
